GO term: phosphatidylinositol bisphosphate binding
Species: Dictyostelium discoideum
Database: Gene Ontology annotations
Description: Binding to phosphatidylinositol bisphosphate.
Identifier: GO:1902936
Parent terms: is a anion binding
Child terms with annotated genes: phosphatidylinositol-4,5-bisphosphate binding (22); phosphatidylinositol-3,4-bisphosphate binding (11); phosphatidylinositol-3,5-bisphosphate binding (5)
Aspect: molecular function
Evidence codes: IBA biological aspect of ancestor

Genes annotated directly (1):
- DDB_G0278031 (CRAL/TRIO domain-containing protein): enables, IBA

Further genes annotated to more specific terms (35):
atg18, clmA, ctxA, dagA, DDB_G0269272, DDB_G0271108, DDB_G0271806, DDB_G0272486, DDB_G0275795, DDB_G0277777, DDB_G0281265, DDB_G0282055, DDB_G0283415, DDB_G0284337, DDB_G0289833, epnA, exoc1, exoc7, gnrA, gnrB, gnrC, kif1, lmpA, pakC, phg2,
proC, pten, sevA, talA, vilA, vilB, vilC, vilD, wasA, wdr45l
